# maturation of 5.8S rRNA from tricistronic rRNA transcript (SSU-rRNA, 5.8S rRNA, LSU-rRNA) (GO:0000466)

Organism: Caenorhabditis elegans
Source: WormEnrichr library GO Biological Process 2018
Set type: genes annotated to a Gene Ontology biological process

Genes (14):
- crn-4 (3'-5' exonuclease crn-4)
- eri-1 (3'-5' exonuclease eri-1)
- exos-2 (Exosome complex component RRP4 homolog)
- exos-3 (Exosome complex component RRP40)
- exos-7 (Ribosomal RNA-processing protein 42)
- exos-8 (Ribosomal RNA-processing protein 43)
- exos-9 (Exosome complex component RRP45)
- H06I04.3 (Putative rRNA methyltransferase;rRNA methyltransferase)
- M02B7.2 (Exonuclease domain-containing protein)
- nol-9 (Polynucleotide 5'-hydroxyl-kinase nol-9)
- R02D3.8 (Exonuclease domain-containing protein)
- rps-21 (Small ribosomal subunit protein eS21)
- rpsa-1 (Small ribosomal subunit protein uS2)
- rrsr-1 (Ribosome biogenesis regulatory protein homolog)
